Compound: PD128046
Species: Homo sapiens
Database: Probes & Drugs

Targets (4):
- FGFR2 (fibroblast growth factor receptor 2): biochemical pActivity 9.15
- FGFR3 (fibroblast growth factor receptor 3): biochemical pActivity 8.7
- FGFR1 (fibroblast growth factor receptor 1): biochemical pActivity 9.52
- FGFR4 (fibroblast growth factor receptor 4): biochemical pActivity 7.28
